microRNA set: NONHSAG026658
Species: Homo sapiens
Database: miEAA, NPInter mature

microRNAs (35):
hsa-miR-129-5p hsa-miR-1306-3p hsa-miR-134-5p hsa-miR-136-3p hsa-miR-139-3p hsa-miR-142-3p hsa-miR-149-3p hsa-miR-151a-3p hsa-miR-190a-5p hsa-miR-190b-5p hsa-miR-21-3p hsa-miR-211-3p hsa-miR-218-1-3p hsa-miR-223-3p hsa-miR-3064-3p hsa-miR-3118 hsa-miR-326 hsa-miR-329-3p hsa-miR-330-3p hsa-miR-362-5p hsa-miR-370-3p hsa-miR-373-3p hsa-miR-374c-5p hsa-miR-409-5p hsa-miR-410-3p
hsa-miR-4644 hsa-miR-490-3p hsa-miR-494-3p hsa-miR-520f-3p hsa-miR-5590-3p hsa-miR-590-3p hsa-miR-6504-3p hsa-miR-6893-3p hsa-miR-877-3p hsa-miR-9-5p
